GO term: L-arginine catabolic process
Species: Bos taurus
Database: Gene Ontology annotations
Description: The chemical reactions and pathways resulting in the breakdown of L-arginine.
Identifier: GO:0006527
Synonyms: arginine breakdown; arginine catabolism; arginine degradation
Parent terms: is a arginine metabolic process; is a amino acid catabolic process; is a proteinogenic amino acid catabolic process
Aspect: biological process
Evidence codes: IBA biological aspect of ancestor; IDA direct assay; IEA electronic annotation

Genes annotated directly (4):
- DDAH1 (dimethylarginine dimethylaminohydrolase 1): involved in, IEA
- NOS2 (nitric oxide synthase 2): involved in, IBA
- NOS3 (nitric oxide synthase 3): involved in, IDA PMID:11085984; IBA
- OAT (ornithine aminotransferase): involved in, IBA
